Disease: amelogenesis imperfecta hypomaturation type 2A2
Species: Mus musculus
Database: Rat Genome Database disease ontology annotations
Description: An amelogenesis imperfecta that has material basis in homozygous mutation in the matrix metalloproteinase-20 gene (MMP20).
Identifier: DOID:0110060
Synonyms: AI2A2; amelogenesis imperfecta hypomaturation type IIA2; amelogenesis imperfecta, pigmented hypomaturation type, 2; amelogenesis imperfecta type IIA2
Parent terms: is a autosomal recessive disease; is a Amelogenesis Imperfecta Hypomaturation Type
Evidence codes: IAGP association of genotype and phenotype; ISO sequence orthology

Genes annotated directly (1):
- Mmp20 (matrix metallopeptidase 20 (enamelysin)): IAGP from MouseDO; ISO from CTD; ISO from OMIM; 1 more
